# Comp

Organism: Mus musculus
Source: miEAA, miRTarBase mature

microRNAs (5):
mmu-miR-100-5p mmu-miR-99a-5p mmu-miR-329-3p mmu-miR-99b-5p mmu-miR-362-3p
